Organism: Homo sapiens
Source: ChEA3 tissue library, urinary
Content: genes co-expressed with the factor in samples of this tissue

Co-expressed genes (300):
RARA TAMALIN RELB ADAMTS10 LAG3 KDM6B NFATC1 SLC26A10P JUND NAB2 NFKB2 ERF TSPYL2 NFKBID DMPK LRCH4 INAFM1 PLEKHA4 HIC1 PER1 LIMD2 LCAT SSBP4 WHRN DLG4
PRRT2 RTL5 AGER PLEKHG2 SERTAD1 BCL3 GLI1 EGFL8 RFX1 PHF1 SCARF2 NXF1 CLASRP R3HDM4 SMARCD3 NLGN2 CSRNP1 GP1BB NFATC4 B4GALNT4 IQCN RNF122 EVL SCNN1D MIDN
FAM193B GNG8 ACHE ATXN7L2 SCX NCKAP5L UBALD1 MYO15B AC005776.1 PPP1R15A IER5L USP42 SRF MATCAP1 CXCR5 PTOV1 IL11RA GDNF NR4A1 APBB3 THOC6 IL3RA SYNGAP1 ADGRL1 TBKBP1
PLK3 AKAP8L SAMD11 GABBR1 FOSB PLD4 TMEM259 PCBP4 BGLAP PRKCG WASH3P MIDEAS DUSP8 SPACA6 PDLIM7 HDAC5 PLA2G4B TNFRSF25 BRSK1 CBARP SEMA6C DXO ULK1 PPP1R12C FAM156B
ST6GALNAC4P1 MEIS3 SPSB3 MYADM CDK11A SEMA4C ATG4B MEF2B PRSS50 NPAS4 BOC IRF1 MAP2K7 CENPT SHC2 ARHGEF1 ADAMTS7 PIM1 PI4KAP2 MICAL1 ZFP36 IZUMO4 TBC1D10C EBF4 PTMS
MARK2P5 AC108448.2 RP11-631M6.2 KLF15 COL11A2 DTX3 ARHGAP4 ATAT1 C20orf96 GRAMD1A YJU2B FGF17 OXER1 MEF2D RELT LRRC4B UPF3AP3 RP5-867C24.1 ARHGAP33 PCED1A RASSF1 ARC INTS15 CROCC SLC22A17
CEACAM19 MIB2 SOBP PKDCC AC005077.8 SEPTIN5 AL513523.1 AL513523.2 RP11-231C14.4 GPR173 FBN3 CACNA1G ADAMTS13 ATF3 RNF44 COL6A2 RP11-2H8.4 ADM5 TCF25 SNRNP70 PACS2 NPW WASH2P GNB3 TRIM3
ACAP3 RBM38 MAGED4B IKZF4 HOXD4 CYTH2 USP36 SRRT CD7 AC138969.4 MAN2C1 CEP164 RP3-453I5.2 RP11-1212A22.4 FO538757.1 TSPOAP1 CDK11B INPPL1 GNL1 TMCC2 SIX5 WASH7P CRTC2 SPACDR DMWD
PHOSPHO1 IGLL1 LMBR1L PCOLCE GIGYF1 HOXC6 MIIP AC009336.19 AKAP17A RP11-793H13.10 UBXN11 HOXD9 CCDC9 PLEKHO1 RHOT2 C11orf21 TSPAN32 CORO1A PABPN1 CD79B CH17-5A7.1 RP11-510N19.2 PRKD2 RELA VPREB1
PNKP SAP25 HEXD CTD-3214H19.16 CD19 NPIPA5 CSNK1G2 ZSCAN18 CTD-3236F5.1 DNTT HBZ MEIS2 CCDC154 ZBTB17 KIR3DS1 PNPLA7 ATN1 SPPL2B RPL21P44 SSBP3 ALAS2 LENG8 TESK1 HOXC9 CIC
COL9A3 NFE2 MAP1LC3A MAMDC4 RRP7BP SNRPGP19 HBBP1 CDK9 HBM ASXL1 GPSM1 BRAT1 CNTROB NTN5 ZBTB46 ZSCAN1 HOXC5 MAFG EMILIN1 DTX1 TRAF4 TCL1A USP20 TSC2 CRTC1
NPIPP1 DCAF15 LTBP3 SPATA2L STAT3 NR2F1 HOXD10 NPIPA1 DNAJB1 SLC25A25 ZNF276 ZAP70 CREM SAPCD2P3 MXD3 DRD4 NR4A3 TRBV21-1 HOXC10 KIR2DL3 RCE1 PIM3 UNK AHSP NPIPB11

Transcription factor: ARID5A (AT-rich interaction domain 5A)
